# IMP salvage (GO:0032264)

Organism: Homo sapiens
Source: miEAA, GO Annotations indirect mature

microRNAs (50):
- hsa-miR-103a-3p
- hsa-miR-107
- hsa-miR-130a-3p
- hsa-miR-130b-3p
- hsa-miR-193b-3p
- hsa-miR-19a-3p
- hsa-miR-19b-3p
- hsa-miR-301a-3p
- hsa-miR-301b-3p
- hsa-miR-30c-5p
- hsa-miR-34a-5p
- hsa-miR-3666
- hsa-miR-4263
- hsa-miR-4282
- hsa-miR-4295
- hsa-miR-4509
- hsa-miR-454-3p
- hsa-miR-4671-3p
- hsa-miR-4744
- hsa-miR-4799-5p
- hsa-miR-548a-5p
- hsa-miR-548ab
- hsa-miR-548ad-5p
- hsa-miR-548ae-5p
- hsa-miR-548ak
- hsa-miR-548am-5p
- hsa-miR-548ap-5p
- hsa-miR-548aq-5p
- hsa-miR-548ar-5p
- hsa-miR-548as-5p
- hsa-miR-548au-5p
- hsa-miR-548av-5p
- hsa-miR-548ay-5p
- hsa-miR-548b-5p
- hsa-miR-548bb-5p
- hsa-miR-548c-5p
- hsa-miR-548d-5p
- hsa-miR-548h-5p
- hsa-miR-548i
- hsa-miR-548j-5p
- hsa-miR-548k
- hsa-miR-548l
- hsa-miR-548o-5p
- hsa-miR-548w
- hsa-miR-548y
- hsa-miR-559
- hsa-miR-576-5p
- hsa-miR-577
- hsa-miR-651-5p
- hsa-miR-8054
